# asparagine metabolic process (GO:0006528)

Organism: Caenorhabditis elegans
Source: WormEnrichr library GO Biological Process AutoRIF Predicted zscore
Set type: genes predicted for the term from their co-expression with genes already linked to it

Genes (200):
afd-1, ags-3, ain-1, alg-1, apa-2, apb-1, apl-1, arrd-25, asd-2, atf-6, atg-2, attf-4, bam-2, bath-38, bed-2, bicd-1, blmp-1, C02B10.3, C05A9.2, C05E11.3, C06E7.4, C11E4.6, C16H3.3, C17H11.6, C33D9.6,
C34F6.9, C35E7.4, casc-3, ced-10, ceh-20, cey-1, cfz-2, cit-1.2, cst-1, ctn-1, dct-1, ddr-2, dep-1, dgk-2, dgn-1, dhcr-7, dhs-29, dlg-1, dmd-7, dpy-21, dpy-23, dpy-27, dsh-1, eat-16, ebax-1,
efn-2, egal-1, egl-30, egl-44, elt-6, epc-1, epn-1, ergi-3, eri-12, F10G8.8, F11D5.1, F11E6.8, F14B8.5, F19C6.2, F20C5.6, F33G12.6, F43B10.1, F46H5.4, F52G3.1, F53B3.5, F53C3.4, F54E4.3, F57A8.1, F57G12.1, F59C12.3,
flcn-1, frm-2, frm-5.1, ftt-2, gap-2, gldi-4, grdn-1, ham-2, hlb-1, hlh-30, hmg-1.2, hpk-1, hrpa-2, iff-2, igcm-1, igcm-3, ina-1, inso-1, inx-1, inx-5, jmjd-3.1, jph-1, K04B12.2, K09F5.6, kal-1,
kgb-1, kin-20, klc-2, ldb-1, let-19, let-526, let-607, lin-17, lin-66, lrch-1, ltd-1, M03D4.4, magu-2, mak-2, mec-8, memo-1, mig-10, mig-15, miz-1, myrf-2, ncam-1, ncx-3, nhr-25, nhr-32, nhr-46,
nhr-49, nra-3, nsy-1, nsy-4, nucb-1, obr-3, pab-2, pac-1, pes-4, pha-4, pix-1, pkn-1, pmk-1, pmk-3, pptr-1, pqn-18, prkl-1, pros-1, ptp-1, ptp-3, ptrn-1, puf-9, R03H10.2, rgl-1, rig-1,
rsbp-1, rsd-3, sad-1, sax-3, scd-1, sdn-1, sek-1, shn-1, skr-19, skr-21, sma-9, snf-1, somi-1, spc-1, sqst-1, sucl-1, sup-12, sup-37, syd-2, syg-2, sym-2, T02E9.5, T14G8.3, T19C3.4, T28D6.4,
T28F4.1, tag-196, tbb-4, tlp-1, toca-1, tsp-14, tsp-9, ttbk-7, ttyh-1, uig-1, unc-112, unc-129, unc-6, unc-70, unc-83, vab-3, vav-1, W03G11.4, W06H8.6, wrk-1, Y37A1A.4, Y64G10A.7, Y67D8C.9, Y71A12B.18, ZC190.4
